Organism: Homo sapiens
Source: Harmonizome dataset JASPAR Predicted Human Transcription Factor Targets 2025
Set type: transcription factor
Association: target gene-transcription factor associations predicted using known transcription factor binding site motifs
Measurement: association by computational motif search

Genes (2500):
PPP2R5C, TAF4, RNF213, ARRDC1, CARM1, SYCE3, TESMIN, LMBR1, MEX3D, RFLNA, CAMK2G, NOVA2, LEPROT, GRID1, GSDMA, TRABD2B, HIPK2, MRPL23, TMEM240, ZNF512B, TVP23C-CDRT4, GAREM2, PHF7, ADNP, R3HDM4,
UPP2, CLMN, BAIAP2L1, SRMS, CPLX1, ZBTB7A, FBXO11, MGAT4B, TSPYL2, ZXDC, LTBP3, BSG, WDR45B, BRD1, MSI1, PRDM15, ZCCHC14, NPRL3, ADCY8, LHFPL3, IRF2BP2, RNASE7, CSNK2A2, PASD1, KIFC2,
SUMO2, COMMD3-BMI1, NETO1, KCNK9, PPP2R3B, CPTP, TMEM253, ACVR1, AKT3, SF1, RIMS4, SALL3, MAP3K15, PRDM16, AGO2, RNF170, IQUB, SND1, BEND7, CUEDC1, PRKD2, ASMTL, ANKH, ARPIN-AP3S2, CRHR1,
PLPP2, SLC45A4, DRD4, WEE2, DENND11, PKDCC, RORA, SOWAHC, IGLON5, RANBP9, CLSTN1, TIMP2, KDM2A, PWWP2B, KMT2C, BACH2, CAMK2N1, KAT6A, MLLT6, ZNF319, PTPN12, NR2F6, CCDC110, NXN, CD99,
SLIT3, LRP5, CNIH3, CYB5R1, FOXI3, PLXNB2, SLCO3A1, CUL3, KCNJ10, CACNG4, ZFR, MED13L, FAM78B, SOX18, FGD1, FNDC10, LRRC37A3, SEPTIN10, LPCAT1, INTS11, ATP6V1E2, EPHB4, RILPL1, KCNH8, TSC22D1,
PLPPR3, USP34, METRNL, DVL1, UBE2L5, SCO2, EML3, RNF228, GRTP1, PIANP, ZNF367, ATXN2, CTNNBIP1, TMEM276, RNF208, ZFPM1, CAMK2N2, BCORL1, TULP4, GSDMD, AGRN, CARD19, PRICKLE4, UCMA, RBPMS2,
SAMD1, CERS1, CELF6, KCNQ2, KDM7A, DOK7, RNF38, AXIN1, CAPZB, CHD6, NRARP, PREX1, F8A2, SPPL3, SAMD14, HES5, STK39, ADAMTS2, SDC3, TCEA2, TSPY10, QTGAL, PKMYT1, SLC12A7, CDKN1C,
WWC3, EZR, GAS6, GSG1L, CACNA1B, IRX2, TMEM132C, ZBTB7B, DIRAS1, CDK2AP1, INSYN1, CACNA1H, FAM174C, CCDC188, VEGFC, AUTS2, GDNF, KIF26A, RGS11, NOVA1, MLLT1, CNOT6L, FOXF2, SRCIN1, NR1H2,
CDH4, TTYH3, SPAM1, PRKCA, B3GAT1, DIP2C, ELF4, MXD4, LMNA, ANKRD9, ZNF618, HOOK3, ZFP41, FOXC1, PDZD4, ZSWIM6, LRIG1, TFAP4, PIWIL1, SMIM29, KLF3, CELSR1, ECHS1, ZNF579, SGSH,
ZC3H12C, SLC2A4RG, LRRC73, F8A1, CAMTA1, TMEM163, MAP3K21, REV3L, PMM1, TCERG1L, RUNX1, PLD5, MPP3, TGIF2-RAB5IF, FOXF1, SATB1, GIGYF1, KAT2B, ZFP28, KLF16, RAI2, ST6GALNAC4, SACK1G, MLXIPL, EPS8L2,
TMEM121B, PPP1CA, SLC22A31, IHH, SHANK1, PUSL1, MEX3A, NSMF, EIF4G3, HID1, RNASEH1, NDST2, TRAF3, MIER2, JAG2, SLC25A1, MYO19, CCNI, KREMEN2, CIMAP1A, APCDD1, VPS37D, VEZF1, SKIL, TEAD3,
MAN1C1, PLXNA3, SAE1, DNMT3L, DYNC1LI1, SMURF1, ENPP1, SPATA6, BMP8B, SETBP1, CDH23, NUDT14, PATZ1, DUSP8, SS18L1, KCNQ1, MAP4K2, TP53I11, PDE8B, POU4F2, ENAH, GATAD2B, FASN, IGF1R, CCDC112,
SALL1, CHRM4, SESTD1, IGF2BP2, UAP1L1, SLC66A2, PRRX2, MMS19, DOC2B, PINX1, GATA2, EN2, WNT4, CHEK2, GNG4, MTSS2, RNF103, H4C15, BHLHA15, PXDN, SLC25A23, NAT16, ADRB1, NDRG3, SPRED2,
BMP1, SLC25A6, TBC1D10B, SLC6A8, BEAN1, ETF1, SLC8A2, TMEM40, APBB2, RGS12, JAZF1, CERK, SCMH1, SBNO2, ANKS1B, ZBTB44, NHSL1, KDELR2, LINC02893, NPHP3, SLC66A3, PHRF1, CYS1, NOL4L, KIAA1549,
POLR1D, PTPRT, PPP1R15B, MAX, CHML, SHC2, CEBPA, PITPNM2, PKN1, NOC2L, INSYN2A, NACC2, FUOM, BRAF, KLF4, GALNT9, MRPL41, NKX6-2, FZD7, CCDC92B, ING3, ZNRF3, TMEM158, GPR137B, CDC25B,
JAKMIP1, NGFR, PLCD3, SUSD4, KIF13B, ZBTB21, MARCHF11, FOXA2, JPH4, BOLA2B, EEIG1, CORO1B, BCL2, SLC5A3, TCF3, FBXL4, NPHS1, SHISA7, TAFA5, TEX9, ZBTB34, EFNB2, CANT1, NAA38, B4GALT5,
CASKIN1, RGS9BP, ZNF362, STX1B, AGAP1, N4BP2L1, CLYBL, PRAME, AFDN, AP1S2, ARPC4-TTLL3, ARSA, UBL4A, MAPK9, CCNF, KCNK3, MEIS3, ALPL, IQSEC1, CKB, BRD3, CSTB, MAPK11, CENPB, ZNF704,
DLG5, RAB6B, NELFB, STK24, ARHGDIG, MTUS2, LDB2, GNA13, MAGEA9B, ARSD, NCOR2, SACK1F, CNNM4, SPAG9, SMAD2, SPNS1, WDR47, PARD3, GSE1, MLLT3, ZNF611, GRIK5, KIF12, TSHZ3, LRRC4B,
TMEM150C, EHMT1, HP1BP3, FYN, VGF, LHX4, TNFRSF13C, AMMECR1L, HEBP1, GPR27, MYL11, SCD5, TGFB1, MACF1, FA2H, ACOT7, SMURF2, SLC7A1, NT5DC3, PDLIM7, ZNF395, PPAN-P2RY11, BACE2, NANOS1, ACBD4,
DENND5B, PRKD3, CDYL2, KHDRBS3, NATD1, WDR53, STRN, ZKSCAN2, ZNF865, AP3B2, BCL11A, SEMA4D, TP53INP1, HRURF, GNAQ, PRKCSH, ZMIZ1, EFNA2, PURG, WRN, SMIM24, COLEC11, CAMK1D, TMEM65, KLF12,
GDPD5, ATRNL1, NEMP1, ZNFX1, ONECUT3, PRCD, ARFGEF1, PLEKHA7, PARD6G, TWSG1, RPS6KA1, SMIM44, H3C13, CACNG8, ULK1, CACNG7, TRIM17, UNC13D, SURF1, ZFP36L2, RREB1, FBXL20, HOXD10, WWC2, EBF4,
CBX7, C2CD4C, ZMYND19, LOXL4, MCM7, HEG1, USP46, ADGRB2, SCRIB, KDSR, ZFYVE28, LMNTD2, LY6H, MYO1E, RTL5, GUCY1A2, ELOVL1, CASK, CRTAC1, CYP46A1, FAM131C, TET3, PRTFDC1, SFPQ, PRKX,
ZC3H7A, GAL3ST3, CHKA, DNER, RASA2, PANX2, ENOX1, CIB2, SEPHS1, CTCFL, RTL6, MFHAS1, SIAH2, GPR26, TRIB2, HS3ST5, TTLL8, RFNG, PDZD2, SPRN, ABTB1, TTC7B, GAS7, PPDPF, SH3BP2,
POU6F1, XKR6, RGMA, TBPL2, FAM193A, CHMP1A, SPATA33, SH3KBP1, PLA2G12A, TBKBP1, MSRB2, GFPT2, LZTS1, LPIN2, CFAP99, SLC2A1, SAMD4B, EPS15, CSMD2, HERC4, SH3GLB2, UBE2O, UBR5, E2F1, DCAF12L2,
IRX5, GLUL, KPNA3, ZSWIM9, PIERCE1, CCDC102A, SCAF4, KANK2, H1-0, PHF21A, BEND5, FBN3, SDK1, BEGAIN, PALM, SEPTIN5, RGS19, OPRL1, ADGRG2, SYP, NOTCH3, KCNK15, CACNA2D2, ERBB3, CDC42BPB,
IER5L, SRPK1, INAFM1, TMEM164, ATP11B, ZNF296, MAFA, TUT4, LY75-CD302, DPF1, SGSM2, FBH1, MAN1A1, COX20, AP5B1, PRXL2C, PTPRH, MARCKSL1, GRK5, ZNF703, UBTD1, MROH1, WASL, CRMP1, EPHX3,
CEP72, ADAM12, CRYZ, TYW3, PDE9A, NTF3, STUM, PLXND1, CBX2, PSME2, FBXO2, ATP13A2, CHD3, LAMA5, POU3F2, NUTM2E, MAFK, PABPC4, SHKBP1, PPP4R1, CAMSAP1, TTC6, CDK17, CACNB4, TXN2,
PDPK1, SLC27A4, CARD11, WDFY3, ADCY7, UACA, CEBPD, PUS1, HIF3A, VENTX, FOXH1, ADRA2B, PAQR9, SYDE2, FAM81A, UBA3, NRAS, ARHGAP22, TPPP, CDK9, PRR18, VAMP2, DRAP1, GPSM1, H2AC11,
ZHX3, DLGAP3, PTGIS, EPHA1, H1-10, TRIM62, RTN2, PRSS27, RAB22A, B4GALT1, KCTD1, FBXL17, MED26, SMIM10L2B, PRKN, LOC390937, USP48, IDH3A, FAXC, SP3, ENTPD8, SCT, DIAPH1, CCSAP, SLC25A29,
STRN4, RNF157, ALX3, ANK1, SHISA8, SLC39A13-AS1, DBNDD1, VMAC, PLCXD1, DOCK6, CRTC3, PSIP1, ODAD1, ADAMTS17, CMTM4, LRRC14, CEBPB, SERTAD2, KCNB1, ASTN2, ARHGAP9, EMP3, TBC1D5, CHD7, ECHDC3,
NCS1, BRAT1, MYB, TWIST2, AIF1L, GPR12, CREBBP, SQSTM1, GABBR1, ACTC1, PPP1R16A, HLA-DMA, DDX59, GNL1, SH3PXD2B, EPOP, ZNF652, BRINP1, FLYWCH2, IFNGR2, PIAS4, PLEKHM1, CUX1, LSM14B, GPC4,
EIF4EBP1, NLRP3, PRICKLE1, ASAP1, SLC18A3, DNPEP, PPP2R2C, INAFM2, STUB1, PFKL, HDAC5, KCNK12, CHRNA3, NPPC, TNS1-AS1, ZNF347, CNOT6, SOX11, AP3D1, IL11, TBC1D10A, SYPL1, FOXD1, DOCK5, ARHGAP8,
ZFTA, STAU1, RHBDL3, UBTD2, BACE1, MAGEA10, SMG6, YPEL4, ROCK1, RAB6A, LGALS12, FZD2, ZNF516, GPM6B, PMEPA1, TOX2, VPS37C, PODNL1, CCKBR, GRIFIN, AFF4, ZNF511-PRAP1, PDGFC, RASA4B, GNAZ,
SEMA3F, MAGED4B, CSMD1, GPC1, NUDT8, SYNC, CHD1, MARCHF10, NECTIN1, ELAPOR2, CDPF1, UBE2Z, DCLK3, LDOC1, GABRD, ACVR1B, UTF1, EGLN1, SKAP1, MCF2L, TRNP1, MAPK1, TMEM44, SP5, NPTXR,
MFGE8, NECTIN2, WDFY1, RFX3, PIKFYVE, UBE2Q2, LONP1, TNRC6C, REV1, RASGRP2, RAPGEF2, LATS2, BBLN, PFN1, CELSR2, POGZ, MESP1, FXYD6-FXYD2, KLHL17, INO80, ZNF853, CBFB, GALNT10, CCNO, JMJD7,
JMJD7-PLA2G4B, CBFA2T2, SSH2, TLE1, DPH7, PGBD5, CYB5R3, ZNF316, TSPAN9, SLC25A37, CCDC122, PAH, MAFB, NELFA, AGPAT3, PPP2R5E, RIPK2, TERT, TMCC3, FLII, DOCK9, DECR2, MAPK12, SNTA1, ATP5ME,
FAM131B, ARHGAP23, RNF217, MDGA2, STAC2, ZDHHC23, SENP3, BRD7, TRMT1L, CDH2, WT1, ADCY5, ABCC8, AZIN2, DOCK7, RND2, DPY19L1, PPM1J, VSTM5, BRSK2, PATL1, XYLT1, SCN1B, YPEL3, ZIC5,
IDNK, PDLIM1, FBXO33, SLTM, MCL1, EOLA2, NCOA6, CADM4, PIGZ, UTP18, PRPSAP1, KCNMB4, ZYX, BAD, HOXD13, PLD2, POU2F1, ZBTB20, FOXM1, TULP3, LRRC24, ABR, DNAJB14, TRAF6, RAG1,
RING1, EEA1, CCNK, PTPRJ, CHSY3, DMTN, ZBTB24, H2AX, TCTA, STBD1, DNAAF1, SOCS1, CYFIP1, TMEM38A, DPP9, FOXO6, IRS2, P3H3, ABL1, PGGHG, NUBP2, SEMA5A, NR6A1, KLHL25, ASPHD1,
REEP1, RNF145, ARHGAP12, ATP8A1, PID1, CCDC42, VAX2, SLC49A3, WBP1, EEF2KMT, NOTCH2NLB, APBB1, NKX1-1, HIVEP3, SYT15B, BTG1, FAM47E-STBD1, FZD10, SETD3, DLX2, DAGLA, PIGP, USF2, HAPSTR1, SFRP1,
SPPL2A, NPAS2, ENTREP3, PTPMT1, MYH9, TRIM65, ATP8B3, USH1G, NCOA3, RAP2A, SYN1, MAPK15, RBFOX3, PRKCQ, DCAF15, B3GAT2, PERP, CXXC4, ANO1, TMEM245, ITM2C, PDCD7, PEDS1, CLCF1, MYRF,
KLF15, NUP160, GREB1L, FAM124A, PEMT, PYGO1, ENTPD2, REEP6, ADGRL1, ARHGEF17, LRRC10B, CDAN1, GCSH, NR3C2, ZBTB2, KCNK1, CALM3, ZMYM2, FOXD2, PPP6R1, BRF1, ZBED4, SNX16, TPGS1, DNAAF9,
VAV2, SEC14L5, TARS3, TP73, ZCCHC24, BID, SETD2, ARHGAP32, KIAA1755, HYI, TPT1, MTA1, KCNC4, KIF21B, SYCE1, ZCCHC10, MKRN1, ZSWIM4, THOC7, RASGEF1A, TRIP6, NUAK1, RNF19B, ELFN1, ATP2A3,
SMARCC2, HSDL1, PDGFB, GOLGA2, IRAK1, MBTD1, KLK8, FSCN1, NFATC1, INSR, CPLX3, GNB1, SLC66A1, CLBA1, RFX4, CASZ1, RBMS1, NADSYN1, RAPH1, NRTN, KCNH6, MMP28, FAM20B, FGFR3, TMEM255B,
ZBTB25, TMEM131, ERN1, FOXO1, KRI1, EOGT, MAP2K2, SHANK3, ZNF318, PAXIP1, PBX2, ADSS1, DUSP9, PPP3CB, MATN4, GRHL1, FOXE3, GABBR2, MMGT1, PRR3, SEZ6L2, INPP5E, GOLGA6L1, ADAMTS7, ESYT2,
ARID3C, BMP2K, FOXP1, POMC, PTPRS, PJA1, TELO2, OBSL1, RNF126, KCND1, PRTG, AGTPBP1, TPRG1L, AGPAT2, CPVL, GRK2, UBL3, FBXL16, PXDC1, C2CD2, MGAT5B, DCAF12L1, PABPN1, VAT1, SH3PXD2A,
NDST3, EXD3, NOXA1, KCNQ3, ADAMTS5, POPDC1, NKD1, SYNJ2, ZNF7, UBE2J2, ASPNAT, CD99L2, PDXK, HDAC4, SRRM3, ISG15, HOMER3, VSTM2L, ZNF160, PKP2, NME3, KALRN, PLEKHA5, ATL3, RHEB,
TMEM50B, F8A3, NETO2, ALPK3, ZNF641, SLC37A4, SELENOO, RABAC1, INHBB, YBX3, PSCA, FLNC, RSF1, FREM3, ACAA2, ZNF423, KSR1, MXRA7, GOLGA6L2, DENND10, DPYSL4, DMBX1, MARCHF4, RDX, EGR3,
ZBTB12, TRAPPC3, TCF24, PPP1R18, GRB14, GDF7, FEM1C, BNIP3, UQCR11, NKX2-8, LNX1, ANO7, SKIDA1, COBL, PAG1, C1RL, EVC, RIBC2, SMC1B, SEZ6, REPS2, ARHGEF4, RASA3, DLGAP4, ABITRAM,
IQGAP1, CABP7, LIN9, BCL7B, LONRF2, RASA4, MOB3A, FZR1, PTPRD, ILKAP, CNRIP1, DMWD, GCLM, IRX3, GJB6, CRIM1, CISH, ECI2, SEMA6B, U2SURP, TMEM263, RNF130, PCDHB16, TIRAP, MRPS6,
AFG3L2, GSDME, DEGS2, TCF20, PHF21B, KCNIP2, LMTK1, SUSD3, RIMS2, C1QL1, PTK7, ZFAND5, CCDC92, STRN3, TMEM9B, HCK, GBX2, FBXW5, NPY4R2, DENND2D, S100A10, MMD2, B4GALNT3, ASCL1, MEIS2,
CDC42BPA, ABCA3, NRG3, TTC3, COL8A2, ZNF232, TPTE, P2RX2, NRP1, GATA5, MMP11, RNF152, SRGAP2B, PIP4K2B, RAP1GAP2, MAGI1, DCTN2, ANKRD13D, HHIP, TMEM131L, DOT1L, PLEKHD1, SNAI3, KCNH3, TUBB4A,
FBLN5, ERVMER34-1, VARS1, DEAF1, NIFK, ARVCF, MMP23B, TESK1, KIF5C, HCN2, HOXA13, B3GALT6, HSF5, PSMA7, FMNL3, SMG1, DCLK1, MRPS34, MEGF9, AFMID, HCN4, BCL9L, TSPAN2, KDM6B, NCKAP5L,
ARHGEF1, KLHL32, SCN5A, SPINK2, PTPRA, SNTG2, CHKB, TRMT61A, KREMEN1, PRR5-ARHGAP8, HNRNPF, SRXN1, YARS1, KIF3C, FBXL13, SENP5, EXT1, CBX6, CABLES2, MNX1, PIP4K2A, SLC24A3, CYFIP2, AK1, PDLIM4,
MCFD2, MN1, PPP1CC, CAMSAP2, CRB2, PKD1, BAMBI, FBXO41, ANKLE2, PAPSS2, IRX1, AMPH, TGFA, HS3ST6, MEIS1, AFAP1L1, NKAIN1, BRI3BP, DPYSL2, OPRD1, XXYLT1, SH3D19, TMEM275, SYT2, KHK,
GMFG, SLC38A10, WIZ, MTCL1, HES2, CTXN1, GPRIN1, FNIP1, LLGL1, TRERF1, OLFML2B, WNK4, SOX12, ZNF384, SNX30, GPR153, NKRF, HEATR6, AKR7A2, MPST, FRMPD1, PSD2, GRM2, ESYT3, RGCC,
ITPK1, DISP3, B4GALNT1, SLCO2B1, PELI1, CENPT, GLI1, PKP4, PUS7, CDC34, HMG20A, AMELY, TLCD3A, FLT4, POC1B-GALNT4, PLEC, KLF13, SMAD9, MZT2A, PAWR, FLT3, LINGO3, GRIN2B, MRPL11, A4GALT,
FOXA1, CCN2, FRMD1, HAPLN4, YWHAH, ADCYAP1R1, PTGR3, LRRTM1, SPIRE1, CPEB2, ANP32A, MEMO1, AKIRIN2, LMX1B, RTL8B, UNC119, ARHGEF25, IGSF9B, RIMS3, ZNF827, SFTPC, SLC27A6, TMEM200C, YPEL2, TMED8,
FBXO39, RNF103-CHMP3, TBX2, SALL4, IGDCC3, CNNM3, SPTBN2, XPO6, SOAT2, FZD9, TANGO2, AAMDC, SAPCD2, FCHSD2, ANKRD16, RRBP1, PLPP4, SLC9A5, BRMS1L, GIT1, EXOC2, HSF4, PWWP2A, CORIN, WASHC1,
LIN7A, CPNE5, ADAMTS9, DPP4, DENND1B, TOB2, EMC8, SORCS1, VDAC1, PPIA, GREB1, DYNLL1, POPDC3, EPN1, NRG2, DIPK1A, HIC1, IMPA2, RETREG1, COL18A1, TRIM52, COL22A1, NR4A2, CRYL1, TLNRD1,
EIF4E3, HECW2, CCDC71L, RAB11FIP4, TRAP1, RBM38, HNRNPL, FAM120C, ZFYVE21, ADRA2C, CHN1, PRPF40A, SLC16A11, ANAPC2, ZNF492, GOLGA6L10, EML4, PAFAH1B3, TTL, KLHL13, MTURN, USP42, PPFIA3, ITPKC, FIGLA,
LIX1L, CHST2, VCY, COX7A1, CDH24, SUN1, KCNS2, MYO5B, FIZ1, EIF4E1B, LDLRAP1, BLACAT1, CCDC78, LRRC38, TPTEP2-CSNK1E, EHD4, RHOT2, LARP4B, GARRE1, HAND2, MAGEA2, FHIP1A, HMX1, TMCC2, DAZAP1,
CACNA2D1, RDH10, KEAP1, PITX1, DRC4, CITED4, SEMA7A, JSRP1, METAP1, KMT2A, KCNC1, HMX3, MBOAT2, SERTAD4, SOX17, USHBP1, OAF, DIPK1B, ELOVL4, TASOR, HRH3, ANKRD13B, ERICH1, ST20-MTHFS, IFNLR1,
ENTREP2, MOCS1, C2CD5, HS3ST4, AJAP1, VANGL1, DGKK, PABPC1, FGFR1, SAMD11, TLE6, PHOSPHO1, ZNF609, NKX2-2, ATP5PD, CXCR4, LMNB2, DHX58, ACD, PEAK1, PRSS12, WDR86, LRFN1, USP32, POFUT1,
PLAGL2, FOXI2, ARHGAP26, ZFP36L1, NTN4, TRAK1, DNAJC5, DCTD, SSTR4, FAM220A, SMIM10L3, SBNO1, SOBP, RNF144A, SLC22A3, NXPH4, NLGN1, COL20A1, KATNAL1, CBLN3, MBD6, TESC, FIGNL2, C5, ZNF281,
SLCO4A1, RAB28, RAN, ING1, YTHDF1, CSAD, DENND2A, MYO5C, CBL, ZDHHC13, NDN, TRPM2, LRBA, CRELD1, CRAT, IGSF21, PSMG2, TRIB1, FBXO32, APOA1, CADPS2, PABIR2, FAM78A, FOXP4, CFAP43,
LPAR2, BOLL, MAP4K5, TFCP2L1, RAB31, ATG4B, THAP4, NOS1AP, PCGF6, DSEL, AURKAIP1, RBMXL1, AAMP, KYAT3, CAVIN1, BIN1, ADAM19, TMEM171, CSPG4, CCSER2, PPP3CC, MAGED4, PODXL2, MATN3, TRPM5,
EFNA5, LGI3, STARD9, PPIB, HS3ST3A1, ZIC2, PPP1R12C, NAB2, COL4A1, CMBL, CFAP418, RAB5A, TKT, MIA3, H3C7, CACNG6, MDK, TMEM187, MAP3K3, USP25, FAM193B, DHX34, BAZ1B, IRF2BP1, IGF2BP3,
ATXN7L3, ARFRP1, EPHB2, TRAPPC9, PRKAA1, GSPT1, CD164L2, EPHA8, GAS1, JUND, ATP11A, MAPK8IP3, ST8SIA2, RADIL, FSCN2, SLC35E4, FZD8, ELOVL2, TMEM276-ZFTRAF1, AK8, HOXC9, PPP4C, ZNF385A, CHMP4B, ERC2,
HS2ST1, TACC3, ERGIC1, SLC25A17, NDRG2, KRTCAP3, DLGAP1, L1CAM, AHCYL2, IFT25, SFRP2, CATSPERG, LIN28A, NUTF2, MPND, VOPP1, GRSF1, TNFRSF11A, CARS2, MED6, NR1D2, FAM228B, MAP7, SHOX, DYRK1B,
SPESP1, ZNF888, LNX2, RYK, TTLL9, DUSP15, UBAC1, HSPA8, RRP36, DTNBP1, ZNF713, FRMD5, MTA3, ZNF57, GSK3B, ZC3H4, ATP2A1, SNCB, SCAF1, ARFGEF3, CYP26B1, RECQL4, XPO5, METAP2, PKIA,
BRD10, ARHGEF3, ZDHHC20, MAST3, KIF13A, SMIM14, CSNK1G2, PPEF1, TMEM47, CMIP, GSKIP, CKS1B, GNG7, MMS22L, INSM1, DNAJC22, GSC2, TADA2A, MAFG, PPP1R14B, CSAG3, ZC3H3, DKKL1, GJD2, WDR1,
RELA, ABCC4, TMDD1, TMEM221, RTKN2, STAG3, FAM20C, DHRS1, AP1G1, UBE2W, RASIP1, LRRC45, BMPR2, EPHB6, THAP12, GVQW3, PBX3, C1QL3, ZFP62, TGFB3, XKR5, HGSNAT, TBC1D24, SOX8, ERFE,
HOXC12, VWCE, TRAM1, UBE2QL1, HNRNPK, FBXW4, OLFM2, SLC16A2, ATP6V0C, LAG3, MACROD1, PPP4R3A, NYNRIN, DNAJC30, BUD23, INPP5F, NXPH3, SOCS6, PTGES2, ECD, COX17, DNAJA2, HOXB4, XPO7, LRMDA,
B3GNT8, RHBDL1, NHP2, SYDE1, ORAI1, ZBTB46, EMP2, SAMD5, ACKR4, ARL8A, PSMD2, BICC1, DOK5, TSTD1, GOLGA6L6, SLC37A2, BAIAP3, LRP3, TRAPPC10, CD8A, ATP7B, ZC3HAV1L, ADRA1D, ESPN, RUVBL1,
SLC9A7, NADK2, ALDH4A1, CD177, NKX3-1, PMPCA, ENTR1, EFS, ITGA5, RAI14, CAPN15, PIAS3, FBRSL1, TMCO4, ASF1B, ST6GALNAC2, KDELR1, PLEKHG4B, CLDN3, BAHD1, DNAJB2, NBPF10, KHSRP, GNG8, COL9A2,
PTPRU, HOXD8, TRIM25, TCFL5, HOXC13, NOTCH1, ASAP2, GLIPR2, GALNTL6, MRPL40, DACT2, D2HGDH, UBFD1, EARS2, SCGB3A1, PPP1R9B, VPS18, REXO1, USP39, CDHR5, ITPR2, GPR139, DNASE1L1, SPINDOC, SYCN,
SERPINE2, RTL8A, KLHL29, HSF1, SDCCAG8, IKZF2, ST14, STYXL1, POLD1, BEND4, UQCC5, BARX1, EVA1B, GALP, NPRL2, DYNC1LI2, TMEM132B, BARD1, SORL1, ARAP3, HS6ST1, RCAN2, APTX, MOGAT2, HSDL2,
KIAA1191, ANKRD17, PRELID1, RAB24, TP53BP2, ATP9B, ACTR1B, FAM246A, PCBP3, RAB2A, TLE5, TSPAN32, TRPC3, SOX21, RBX1, DIXDC1, TSPAN31, NAA10, ARHGAP4, PRKCZ, KCNG2, SSNA1, GDF6, ANKRD10, ESAM,
ADCY9, TDRD7, NKAIN2, TONSL, ARHGAP17, TNFRSF12A, SMIM7, ADAMTSL5, UBE2K, ZNF696, SAMD12, HNRNPDL, MSX1, KCTD12, GIT2, TK1, RC3H1, ZNF600, CTSD, AFAP1, CC2D1B, ATP8B2, PIEZO2, AKAP17A, SARAF,
MYO5A, MED15, IDH2, SLC6A20, OTUD5, MAP1S, PPP2R2D, CAPN5, FOSL1, DNAJC13, ARPC5, CIB1, RAD21, KDM4B, DNMT3B, PPP1R3G, KIAA0930, MAP4, SH3BGRL, ZNF48, PITPNM3, KLF14, TBC1D25, PRDM2, DLL4,
MCUR1, CACNA2D3, ERLN, MGRN1, RANBP3, NALF2, BSPRY, TXNDC16, TIGD5, SCUBE1, PCDH10, STKLD1, SLC52A2, HES6, MYO1D, GAMT, DENR, TMEM259, AMDHD2, TPSD1, YWHAZ, PDIA2, VCX2, ABHD14B, KANSL1,
XKR7, BTBD6, TMEM208, NLGN2, NEK1, ADAM10, FAM219A, CDC37, BHLHE23, WRAP73, TMEM178B, BEND6, OAZ1, KIF19, LGR4, DYNLT1, TFAP2C, PLA2G15, HECTD4, NYAP1, TMED7-TICAM2, DUSP3, GTF2IRD2B, ABCB9, SPATC1L,
NOP9, TMEM220, SNX25, CACUL1, POGLUT3, GJB2, PIK3R1, PROB1, ILDR2, MAEL, SLIT2, CD24, GAB3, PDS5B, DNAJB5, TMEM238, MTCH1, MMD, TMEM151B, LIF, HSD17B4, USP22, ATG3, SH3RF1, CISD3,
ERBB4, BAIAP2, SIK3, PLK3, ZNRF1, SEC61A2, JPT2, SHE, KANK4, EFNA3, SUV39H2, YWHAG, HOMER1, MXRA5, FBXW7, PGM3, GPR135, SPOPL, CYLD, CDHR3, ZDHHC3, APRT, BNIP2, ZDHHC18, ARHGAP36,
DSC3, LBHD2, KCTD15, RACGAP1, KLK6, RARRES1, TAPT1, ZNF761, NALCN, ICA1, FAM50A, PRSS22, STX16, SNAP25, PPM1H, MPPED2, THEMIS2, REM2, ELAVL1, CARNMT1, CDC25C, SYNGR2, ARHGAP42, ADAMTS18, PSTPIP2,
CERS6, MSANTD3-TMEFF1, OAZ2, KIF1C, TENM4, TSPAN17, LMX1A, ANKDD1A, ATP6V0A2, PTPN21, OSTF1, LPAR1, TTBK2, NECTIN4, GABRE, RAPGEF5, TMEM59L, UBE2N, TIAM1, MINDY4, LILRA6, ENTPD6, CUL7, ZNF852, CSGALNACT1,
FOXJ2, SMAGP, EGLN2, HPN, COLEC12, COTL1, PPP4R2, ACTL6B, PTGER3, TNNI2, FAM120B, SUCLG2, DERL3, VPS9D1, RHPN2, RYR3, NBEAL2, FANCA, PDLIM5, KYAT1, MYO18A, NPDC1, KCNJ4, HES4, ACTA1,
MCTP1, TNIK, DOK6, RGS10, NMT2, AJUBA, TMEFF2, CTDSPL, KIF9, NACAD, FHIP2B, PLEKHN1, HR, MICB, PTPN18, GOLGA6L24, RBFOX2, NECAB2, PITRM1, RASSF2, TNFRSF21, CTPS2, KCNE5, FAM20A, CSNK1D,
DNAJA1, MTCL2, CXCL3, SYCE2, CNTN5, NDFIP1, BLMH, FOXL3, NDUFAF8, PIGU, FZD4, PPP1R12A, ALDH18A1, SCN4B, KRTAP2-3, COL5A1, GNPNAT1, TMEM132A, FNDC4, TNFRSF4, MAF, ZNF197, MAN1A2, PFKM, MTHFR,
SCRT1, WASF1, TPBGL, YPEL5, GPR146, EIF3A, EFHD2, NEDD4, CHST12, CLCN2, NPC1, ZER1, MMP24OS, ZDHHC21, NKIRAS1, VAV3, CACNB1, MANF, PAPSS1, EPS15L1, CARMIL2, TMEM266, PCDH1, TBX4, CFAP46,
INTS6, GNS, TBC1D30, INPP5A, HHEX, NFIX, TRIM24, CIMAP1B, HMCN2, ENOPH1, AMOT, EVI5L, WNT11, CUX2, DESI2, PLPP1, CORO2A, PPP1R13B, HOOK1, ALOX5, BCL7C, TMEM98, TANC1, RHBDF2, CAMK2D,
SREBF2, CHST13, ENPP6, CTNS, SHPK, LINC02762, FJX1, AMER1, HEY1, PKNOX1, TAOK2, RPL7, F2R, NEFM, WWP2, CDC42EP4, PROC, DUSP7, SEC14L2, CAMTA2, KL, RAP1GAP, MEF2D, SYNCRIP, WNK3,
LCA5L, RPL15, GRIA3, KCNH4, PACS1, TEAD2, LRRC8E, ATP2B1, TCEA3, HAUS7, ISCA1, DVL3, KLF2, FBXL3, SRSF12, ARRB2, ARHGAP21, ARF5, ITGA3, TRANK1, PHIP, TMTC4, ACAP3, OPA3, CTHRC1,
ABO, MED14, CASTOR1, UPF2, TBL1Y, TMEM231, DIPK1C, ACTN4, ACSL4, SURF4, RRAGD, PPHLN1, YAF2, HRK, CPNE7, PEG10, CAMSAP3, ORAI3, ACACA, CCZ1B, GPR156, XKR9, FEZF2, AKAIN1, SRSF9,
RMC1, SYTL3, GOLGA8K, GPC5, CDIP1, TMEM250, LETM1, PNMA2, ATP6V0A1, TPM2, MLXIP, CD248, TBC1D4, SGPP2, PNCK, CLIC3, CYP24A1, SFR1, HNRNPC, ACER3, SPTAN1, KLK13, HLF, UNC13A, EPN2,
H2AB2, MATCAP2, WHRN, SUSD1, SCAF8, FAM110A, ALG11, SLC20A1, ADAMTS15, IGF2BP1, NLK, PTMS, SRPRA, EFNB3, SP4, EMILIN3, FAM110C, SLC39A7, FTH1, GTF2A1, ACAP2, CHCHD10, ANKRD30A, MAP3K8, NUB1,
MORC4, KCNT2, LRRC20, ACSS1, RARG, ENKD1, ENC1, PTPN14, ALDH2, FAM3B, CREB3L4, PCGF1, STX1A, CBX4, NOTCH2NLC, OSER1, LAMC1, GINS1, ABHD12, SEMA4A, STON1-GTF2A1L, LEMD2, GNB2, SPI1, TMEM170B,
DDTL, CTDSP2, SVEP1, ACOXL, C8G, SLC4A7, OGFRL1, PTGES3, ATP9A, TOMM34, MYLK, PTGFRN, MT1M, KANTR, FSD1, ADCY2, ERAS, AMFR, TMBIM6, CHDH, ZNF212, MMP17, JUP, MTSS1, MMP24,
UTRN, HOXD9, TMEM134, ZNF503, EPHX1, TCEA1, TTC39A, TLL2, HCFC1, METTL8, TPMT, CAVIN3, DCAF5, MRGPRF, HPCAL4, FXYD7, ST3GAL1, ULBP1, CEP170, BLTP3B, GOT2, TRIM47, SLC22A17, ZNF436, ZNF250

Gene list: SP2
Sp2 transcription factor. This gene encodes a member of the Sp subfamily of Sp/XKLF transcription factors. Sp family proteins are sequence-specific DNA-binding proteins characterized by an amino-terminal trans-activation domain and three carboxy-terminal zinc finger motifs. This protein contains the least conserved DNA-binding domain within the Sp subfamily of proteins, and its DNA sequence specificity differs from the other Sp proteins. It localizes primarily within subnuclear foci associated with the nuclear matrix, and can activate or in some cases repress expression from different promoters. [provided by RefSeq, Jul 2008] (NCBI Entrez Gene Database, 6668)
Link: https://ncbi.nlm.nih.gov/gene/6668
